Organism: Homo sapiens
Source: Enrichr library TargetScan microRNA 2017
Set type: predicted targets of a microRNA
Resource: http://www.targetscan.org/

Genes (770):
GET1, NFE2L1, BCKDK, RNF216, SERTAD2, PLEKHM1, AP4S1, AGAP3, DCAF8L1, ZBTB8B, HEYL, ATCAY, KIAA1210, STK32B, EIF2S2, RNF220, ZFP64, ZNF609, TRAF7, TOMM40, GRK3, PPP1R12B, CLCN5, SLC6A9, RAPSN,
CARD10, GFRA1, KIF11, MICALL1, TRMT9B, BCL2L2-PABPN1, DUSP8, CORO1B, SNAP25, GTSE1, SOX14, HERC2, HSPB7, CDON, NFX1, IQGAP1, MED9, EVI5L, AP1B1, PLP2, MAPKBP1, RGS17, ZNF490, WDR5, NXF1,
CYB5B, GNL3L, TTYH3, PDGFRB, NKD1, RIN2, MAPK11, PPT2, ITSN1, C1QTNF1, MEST, AGO2, LRFN1, LIPG, ZNF532, PARVA, MRPL35, BCL2, GOLGA1, DDA1, RHOBTB2, EDNRA, LARP6, TMEM18, ADM2,
OPN5, CARD19, TNFAIP2, NELL2, CNTNAP2, NACC2, TNRC6B, UNC93B1, CYB561A3, CD1A, CYP8B1, BEST2, FOXK2, ADGRA2, PPM1G, PMPCA, LBH, PI4K2A, FIBCD1, NR2C1, RERE, CHMP1A, SYTL5, ATXN1, RHBDD1,
MGAT5B, DMWD, KRT80, KCTD2, CAPN1, CS, MEN1, MTRF1L, ADD1, ANGEL1, FAM20B, METTL21A, FAM3D, GPC3, CHRNA4, TAFAZZIN, EEIG1, CHD5, TRPS1, SERPINF2, SNRNP25, ERI1, CLEC10A, CLEC16A, NUP210L,
RPS6KA2, MAPKAP1, DOK7, CD68, IFFO2, MLLT1, PPM1L, SBK1, DDX20, GSTM2, ITGA10, CHMP6, KCNIP2, SNX21, GPR173, RTN2, MRTFB, PDGFA, DAP, SEZ6L, INTS1, UTY, CNGB1, NTRK2, ATXN7L3,
DOT1L, PELI2, SUCLG2, ZNF701, SNX33, ENTPD1, BAAT, MVB12B, OGDH, IL4R, BMF, TMEM63A, SYNGR1, IL27, MED27, CNTNAP4, UNC79, BET1L, DLL1, LAPTM5, BCL7A, PILRB, MBD3, C11orf96, CCDC106,
DNM2, FHIP2A, UBN1, PITPNB, SLC44A5, PAX2, TAGLN3, GDI1, FADS6, RARA, EMX1, OSBPL2, CITED4, STX17, SOX9, ZNF395, ICOSLG, TP53INP2, LMO1, VMA21, BIRC5, FAM53C, SYT13, HEMK2, KCNC1,
CACNG7, GALNS, PAK6, CASZ1, ZNF865, CYB5R3, ABL1, VSX2, LRP3, TIMM8A, FNDC5, EDDM3A, MGRN1, VSTM2L, NANOS1, TXNDC12, HS1BP3, ELFN1, PNMA8B, AP2A2, DENND1A, MED16, LAMC1, WFIKKN2, C15orf62,
RAB35, LINC01565, C14orf180, CYTH3, XPR1, APOBEC3C, FOXN3, HOXC11, ARX, RAB5IF, SMU1, KLHDC7A, ATOH8, LYPD3, TRMT44, GALNTL6, PITPNM1, BARX1, CADM2, TXNL4B, TMEM184B, MRAS, LINC02915, CTRC, PDAP1,
PLA2G4F, SLC66A2, MMRN2, LRRC8A, PAPPA2, BCL9L, ADIRF, PRODH, ARHGDIA, FOXJ1, IMPG2, SLC6A1, TPM3, DIRAS1, AK2, CREB3L2, EFR3A, KLHL41, TEKT4P2, CHST6, GOLGA3, IGF2BP1, CYP46A1, SEPTIN4, NAV2,
SLC25A12, SMPD3, S1PR2, TMEM164, GLT1D1, ADAMTS15, EGFR, SLC25A4, PTCH1, SLC35E2A, UNC13A, PAPSS2, THRB, CLCN3, TMEM26, IL36RN, TNNT2, PPP1R7, PGAP6, TBC1D14, NMNAT2, GSK3B, PPP1R3F, MYL4, MTMR9,
LIMD2, MAPT, CARHSP1, DKK3, PRKCE, SORCS3, IL1RAPL1, SCN4A, LMBR1, PCSK6, INPP5D, LRRC15, PRDM2, NAT1, AQP7, RAB3B, MIP, SDR42E1, ATM, FAM153B, GNLY, ACTC1, SLC39A9, KCNMA1, MED24,
POM121C, PRDM16, ZNF527, C19orf73, MCF2L2, FBXO41, HAS1, PTGDR2, HPSE, SZT2, PPP2R2A, GLG1, KDELR1, SOX11, FAM131A, NSL1, CPLX1, TPPP, SPTLC2, SFT2D3, EPN1, RIMBP2, ALX4, POLR2E, ERAP1,
SPIRE1, CLPB, CAMTA2, B4GALT3, SPTA1, HOXC6, SRD5A1, PDZD4, TLN2, NME5, ST6GAL1, MRE11, TTC38, DAGLA, TMEM119, SPOCK2, IGF1R, APMAP, CBX2, C3orf52, TMPPE, FIGNL2, DNAL4, VDR, E2F2,
MED22, CKM, NFATC4, MRGPRF, MOB3C, RAX2, SIM2, FBXL19, TSPAN33, TMEM50B, CYTH4, ZNF469, RPP25, SART3, KDM2A, EGR4, ZNF747, SECTM1, IP6K1, ST8SIA2, CRTC1, FBXO32, NATD1, METTL8, FRS2,
SLC12A5, NEUROD4, HECTD4, RNF44, ZNRF3, MXRA8, P2RX1, NEBL, EVX1, DDX3Y, CDK11A, P2RX6, SFTPB, DCLK1, CLXN, PGAP1, PKDCC, MAPK1, MTX1, RIMS4, MPZL2, DYRK1B, CXCL5, PITPNM2, KREMEN1,
EFNB2, OLFM4, ADAM19, ATP2C2, HS3ST1, TBC1D24, FKBP1A, RNF213, DNAI2, SOX10, ASCL1, ALDOA, SLC36A1, CRTC3, PTPRN2, LYNX1, FBXO25, KPRP, MDM2, KIF21B, SERTAD1, AP1M2, SARS1, ZBTB42, ODF2,
TRPM2, TOR4A, ERGIC1, CROT, STRBP, SLC35E2B, ABCD1, TEF, KIAA0930, SH2D4B, TBC1D22B, NSD2, CLN8, DELE1, ADM5, FEZF2, FA2H, ACTR10, SEC61A1, FBXO31, CBX7, TMEM201, TAP1, CXCR5, MICAL3,
FOXK1, IMPDH2, PIGZ, DOHH, CTF1, RBPMS2, JADE2, SELE, GALP, AMER3, SLC25A24, CACHD1, MOBP, ZNF282, CELSR1, ELAVL3, CDC7, CTIF, INPP5F, UBE2Z, FXR2, COMMD9, NLE1, TXNRD2, CLDN5,
OR7D2, KCNJ10, MN1, NFKBIZ, DNAJB12, LZTS3, SLC7A8, AKT2, CDK10, SPINT2, APH1A, EHD3, LSAMP, DNALI1, NMT1, DNASE2, POM121, ZNF296, TBC1D30, KCNH3, BTG1, TFR2, SLC38A10, SH3PXD2B, WNT1,
ALDH1A2, ITGB8, ELMO1, LRRC4B, PNMA8A, TPCN1, GNG12, LGALS12, LRRC10B, VANGL2, HTT, ZFR2, JAG2, PRKCA, CLEC4F, AP3B1, NME9, CCDC14, DNMBP, CYP11B1, SEC14L2, GPR156, CCDC86, PPP4R3B, RAB34,
SELENOI, PSMF1, TGFB3, CYTH2, CYP4A11, CSK, PABPN1, MAPK15, ZDHHC8, MCF2L, MBD1, BRD3, TAF1C, BLTP3A, PIGM, PRLR, RAPGEF1, CHRAC1, MAP6, SNTA1, PPP1R1A, ITPRIP, MEF2D, KDSR, STUM,
PIRT, LHCGR, TGFBRAP1, GPER1, GPR3, CDH8, SERPINB13, SOX12, RPGRIP1L, SH2D3A, AMMECR1, POU2F2, HES2, DLX1, HIVEP3, PKDREJ, PDLIM4, NDE1, PDE4D, DLX2, CBX6, FAF1, MYO1B, TAPBP, AGMAT,
TRIM58, ALKBH7, MXD1, RAB40C, VAMP1, LHX5, KPNA4, PIP4K2B, FANCA, GSTM4, RFX2, RIMS3, ADGRB1, RAB15, ATOH7, SPEF1, HMG20B, SFXN2, PIK3R5, PPP1R3B, PRELP, KANK3, PDE6A, GRIP2, CLDN2,
GSTM1, CHST3, SVEP1, C1QTNF6, HOXA3, MYLK2, CDC50B, MPI, GGACT, HS3ST4, SH3BP4, SOX17, CLCN7, HOXB4, LIMK2, LARP4B, HID1, SLC25A35, LRRC19, ZNF324B, ARHGAP32, SIGLEC1, NACC1, WIPI2, HAGHL,
C3orf70, GMEB2, N4BP1, CACNA1G, IPO11, CALU, ZNF589, SLC7A1, VPS13C, SAP30BP, PRKCB, P2RY8, SEC14L1, MEPCE, CMTM4, GPRIN1, LGALS3BP, ZNF771, P4HB, IGSF9B, STK35, ELL, SEMA6C, AGPAT3, LY9,
DCUN1D5, BRSK2, DENND10, RAPGEFL1, WDR20, SYN2, PPP1R14B, SLC6A20, S1PR3, MLC1, SUDS3, SUPT6H, NIPA1, SLC7A5, NFAM1, IST1, CCNP, THY1, JUND, ADARB2, CRCP, KLHL3, ATP8B3, ERO1B, OAZ2,
C6orf136, PLA2G5, TENT5A, TKFC, UTP25, RPRD2, INSR, STX16, MEGF6, CBLB, ZMIZ2, CALCOCO1, LRCH1, CACNA1E, PGPEP1, NCLN, TVP23C, MAN1B1, VSIR, EEF2, HOMEZ, CCNE1, HOXC8, OSBP2, FOSL2,
AFAP1, TRMT61A, LDLRAD4, SF3B3, CCNG2, GET4, RHBDD2, MANSC1, ERGIC3, EFR3B, NFIB, HLF, ARHGAP28, SMYD4, KCNAB3, GPR146, ULK1, EYA4, TMUB1, ISX, TAL1, AFF4, OTUD7B, NFIX, ZNF862,
WDR72, NHLRC1, RNF40, RHOH, PLEKHG4B, PIP5K1C, ZNF714, FRAT1, TMEM120B, LRATD1, PPP2R2C, ANGPTL2, MLXIP, TP73, ZNF566, EDA, ELOVL5, IGF2, BSN, TBC1D10B

Gene set: hsa-miR-151-5p
